Disease: hydrocephalus
Species: Mus musculus
Database: Rat Genome Database disease ontology annotations
Description: A cerebral degeneration characterized by an abnormal accumulation of cerebrospinal fluid in the ventricles of the brain, leading to progressive enlargement of the head.
Identifier: DOID:10908
Synonyms: aqueductal stenoses; aqueductal stenosis; cerebral ventriculomegalies; Cerebral Ventriculomegaly; fetal cerebral ventriculomegalies; fetal cerebral ventriculomegaly
Parent terms: is a cerebral degeneration
Child terms with annotated genes: hydrolethalus syndrome (2); Cole-Carpenter syndrome (2); congenital hydrocephalus (12); Clark-Baraitser syndrome (2); ventriculomegaly - cystic kidney disease (1); X-linked VACTERL association (5); chondrodysplasia with platyspondyly, distinctive brachydactyly, hydrocephaly, and microphthalmia (1); obstructive hydrocephalus (2); normal pressure hydrocephalus (4); communicating hydrocephalus (11); Dandy-Walker syndrome (45); De Hauwere syndrome (2); Posthemorrhagic Hydrocephalus (2); Megalencephaly-Polymicrogyria-Polydactyly-Hydrocephalus Syndrome (5)
Evidence codes: IAGP association of genotype and phenotype; IMP mutant phenotype; ISO sequence orthology

Genes annotated directly (170):
- Agrn: ISO from ClinVar PMID:25741868
- Aldh7a1 (aldehyde dehydrogenase family 7, member A1): ISO from ClinVar PMID:16491085
- Amer1 (APC membrane recruitment 1): ISO from ClinVar PMID:19079258
- Amot: ISO from ClinVar PMID:25741868
- Ap4m1: ISO from ClinVar PMID:17576681
- Ap4s1: ISO from ClinVar PMID:28492532
- Aqp1: disease progression, ISO PMID:21135737
- Aqp4 (aquaporin 4): disease progression, ISO PMID:21135737
- Arid1b: IMP PMID:28867767
- Arx: ISO from ClinVar PMID:25741868
- Asxl2: ISO from ClinVar PMID:25741868
- Atp1a3 (ATPase, Na+/K+ transporting, alpha 3 polypeptide): ISO from ClinVar PMID:22842232
- B3glct: ISO from ClinVar PMID:25741868
- Bbs10: ISO from ClinVar PMID:25741868
- Bmp2: ISO from ClinVar PMID:25741868
- Bok: ISO PMID:15964663
- Bub1b: ISO from ClinVar PMID:25741868
- Cacna1d: ISO from ClinVar PMID:28492532
- Cacna1i (calcium channel, voltage-dependent, alpha 1I subunit): ISO from ClinVar PMID:25741868
- Camk2b: ISO from ClinVar PMID:28492532
- Camk2d: ISO from ClinVar PMID:25741868
- Camta1: ISO from ClinVar PMID:25741868
- Carm1: ISO from ClinVar PMID:25741868
- Ccdc39: IAGP from MouseDO; ISO PMID:31771992
- Ccdc85c: IAGP from MouseDO; ISO PMID:31341137
- Ccdc88c: ISO from CTD; ISO from ClinVar PMID:18414213
- Ccnd2 (cyclin D2): ISO from ClinVar PMID:25741868; ISO from CTD PMID:29642246
- Cdk13: ISO from ClinVar PMID:25741868
- Cdk8: ISO from ClinVar PMID:25741868
- Cep290: ISO from ClinVar PMID:16909394
- Cftr: ISO from ClinVar PMID:11186891
- Chd4: ISO from ClinVar PMID:25741868
- Chd7: ISO from ClinVar PMID:16169932
- Chd8: ISO from ClinVar PMID:25741868
- Chrng: ISO from ClinVar PMID:16826520
- Cic: ISO from ClinVar PMID:25741868
- Cit: ISO from ClinVar PMID:25741868
- Clcn3: ISO from ClinVar PMID:25741868
- Cldn5: ISO from ClinVar PMID:25741868
- Cntnap1: ISO from ClinVar PMID:25741868
- Col1a1: ISO from ClinVar PMID:17078022
- Col4a1: ISO from ClinVar PMID:22223490
- Cplane1: ISO from ClinVar PMID:25741868
- Crebbp: ISO from ClinVar PMID:25741868
- Crppa: ISO from CTD PMID:22522421
- Ctcf: ISO from ClinVar PMID:25741868
- Cyp11a1: ISO from ClinVar PMID:15507506
- Dctn2: ISO from ClinVar PMID:25741868
- Dcx: ISO from ClinVar PMID:11175293
- Ddx3x: ISO from ClinVar PMID:12535527
- Dhx30: ISO from ClinVar PMID:25741868
- Dnah9: ISO from ClinVar PMID:25741868
- Dnhd1: ISO from ClinVar PMID:25741868
- Dnm1l: ISO from ClinVar PMID:20696759
- Dym: ISO from ClinVar PMID:12491225
- Dync1h1: ISO from ClinVar PMID:25741868
- Ebf3: ISO from ClinVar PMID:25741868
- F2: ISO from ClinVar PMID:20301327
- Fbn1: ISO from ClinVar PMID:24033266
- Fgd1: ISO from ClinVar PMID:11093277
- Fgfr2: ISO from ClinVar PMID:10067911
- Fgfr3: ISO from ClinVar PMID:10053006
- Flvcr1: ISO from ClinVar PMID:25741868
- Foxc1: IMP PMID:9635428
- Fto: ISO from ClinVar PMID:25741868
- Gldc: IMP PMID:25736695
- Glul: ISO from ClinVar PMID:25741868
- Gm25541: ISO from ClinVar PMID:25741868
- Grin1: ISO from ClinVar PMID:15970596
- Grin2b: ISO from ClinVar PMID:25741868
- H1f4: ISO from ClinVar PMID:25741868
- Hdac8: ISO from ClinVar PMID:20301283
- Hmgb1: ISO PMID:22116431
- Hspd1: ISO PMID:15964663
- Huwe1 (HECT, UBA and WWE domain containing 1): ISO from ClinVar PMID:25741868
- Hydin: IAGP from MouseDO; IAGP PMID:12719380; ISO from CTD PMID:12719380
- Iars2: ISO from ClinVar PMID:25741868
- Idh2: ISO from ClinVar PMID:20171147
- Ifih1: ISO from ClinVar PMID:25620204
- Ift122: ISO from CTD PMID:20493458
- Ift56: ISO from ClinVar PMID:25741868
- Itgb1: ISO PMID:19726708
- Itpr1: ISO from ClinVar PMID:25741868
- Kat6b: ISO from ClinVar PMID:22265014
- Kcnma1: ISO from ClinVar PMID:28492532
- Kcnt1: ISO from ClinVar PMID:25741868
- Kdm5b: ISO from ClinVar PMID:25741868
- Kdm5c: ISO from ClinVar PMID:25741868
- Kif4: ISO from ClinVar PMID:31474318
- Kif7: ISO from ClinVar PMID:19666503
- Kmt2b: ISO from ClinVar PMID:25741868
- Kmt2e: ISO from ClinVar PMID:25741868
- Kras: ISO from ClinVar PMID:16474405
- L1cam: ISO from ClinVar PMID:10797421
- Lama1 (laminin, alpha 1): ISO from ClinVar PMID:25741868
- Lamb1: ISO from ClinVar PMID:25741868
- Lig4: ISO from ClinVar PMID:11779494
- Llgl1: IMP PMID:15037549
- Magel2: ISO from ClinVar PMID:24076603
- Mecp2: ISO from ClinVar PMID:25741868
- Med12: ISO from ClinVar PMID:25741868
- Mks1: ISO from ClinVar PMID:16415886
- Mmachc: ISO from ClinVar PMID:16311595
- Mpdz: ISO from ClinVar PMID:16199547
- mt-Nd1 (NADH dehydrogenase 1, mitochondrial): ISO from ClinVar PMID:15466014
- Mtfmt: ISO from ClinVar PMID:22499348
- Mtor: ISO from ClinVar PMID:23636326
- Myo1e: ISO from ClinVar PMID:28492532
- Nbas (neuroblastoma amplified sequence): ISO from ClinVar PMID:25741868
- Ndufaf8: ISO from ClinVar PMID:25741868
- Nf1: ISO from ClinVar PMID:10712197
- Nfia (nuclear factor I/A): ISO from ClinVar PMID:22542183
- Ngly1: ISO from ClinVar PMID:25741868
- Ntf3: ISO PMID:11580868
- Ofd1 (OFD1, centriole and centriolar satellite protein): ISO from ClinVar PMID:25741868
- Ophn1: ISO from ClinVar PMID:25741868
- Pcdh19: ISO from ClinVar PMID:21053371
- Pdgfrb: ISO from ClinVar PMID:12181311
- Pdha1: ISO from ClinVar PMID:10679936
- Pex5 (peroxisomal biogenesis factor 5): ISO from ClinVar PMID:25741868
- Pex6: ISO from ClinVar PMID:19877282
- Phactr1: ISO from ClinVar PMID:25741868
- Pigt (phosphatidylinositol glycan anchor biosynthesis, class T): ISO from ClinVar PMID:24906948
- Pik3ca: ISO from ClinVar PMID:22209294
- Plod1: ISO from ClinVar PMID:25741868
- Polr3a: ISO from ClinVar PMID:25741868
- Pomgnt2: ISO from ClinVar PMID:22958903
- Pomt2 (protein-O-mannosyltransferase 2): ISO from ClinVar PMID:17576681
- Ppa2: ISO from ClinVar PMID:25741868
- Ppara: ISO PMID:15964663
- Ppp2r1a: ISO from ClinVar PMID:25741868
- Pprc1: ISO from ClinVar PMID:25741868
- Ptpn11: ISO from ClinVar PMID:18759865
- Pus7: ISO from ClinVar PMID:25741868
- Rab5c: ISO from ClinVar PMID:25741868
- Rbm20: ISO from ClinVar PMID:19712804
- Rras2: ISO from ClinVar PMID:17656362
- Sart3: ISO from ClinVar PMID:37296101
- Scn3a: ISO from ClinVar PMID:28492532
- Scn5a: ISO from ClinVar PMID:19694019
- Setd2: ISO from ClinVar PMID:31474318
- Shank3: ISO from ClinVar PMID:25741868
- Sin3a: ISO from CTD PMID:27399968
- Ski: ISO from ClinVar PMID:19114989
- Slc25a1: ISO from ClinVar PMID:23393310
- Slc2a1: ISO from ClinVar PMID:15622525
- Slc5a6: ISO from ClinVar PMID:25741868
- Slc6a8: ISO from ClinVar PMID:16738945
- Snap29: ISO from ClinVar PMID:15968592
- Snx14: ISO from ClinVar PMID:25439728
- Spop: ISO from ClinVar PMID:25741868
- Sptbn1: ISO from ClinVar PMID:25741868
- Sptbn4: ISO from ClinVar PMID:25741868
- Stk4: ISO from ClinVar PMID:22174160
- Stx1b (syntaxin 1B): ISO from ClinVar PMID:25741868
- Szt2: ISO from ClinVar PMID:23932106
- Tango2: ISO from ClinVar PMID:25741868
- Tbck: ISO from ClinVar PMID:25741868
- Tmem67: ISO PMID:15052665; ISO from ClinVar PMID:19508969; ISO PMID:30705305
- Traf7: ISO from ClinVar PMID:25741868
- Tuba1a: ISO from ClinVar PMID:25741868
- Tubb2b: ISO from ClinVar PMID:25741868
- Tubb3: ISO from ClinVar PMID:18414213
- Tubb5 (tubulin, beta 5 class I): ISO from ClinVar PMID:25741868
- Txn1: ISO from CTD PMID:31310794
- Ube3b: ISO from ClinVar PMID:25741868
- Ugp2: ISO from ClinVar PMID:25741868
- Wdr20: ISO from ClinVar PMID:25741868
- Ywhaz: ISO from ClinVar PMID:25741868
- Zfp469: ISO from ClinVar PMID:25741868

Genes annotated directly: IAGP from MouseDO (15):
Dpcd Ak8 E2f5 Celsr2 Add1 Kif27 Nme7 Trim71 Sox3 Mboat7 Ak7 Ulk4 Pomk Nme5 Stk36

Genes annotated directly: ISO from ClinVar (25):
Arfgef2, Basp1, Chmp1a, Col5a1, Dnmt3a, Dock6, Gatad2b, Ift140, Itgav, Med13l, Msl3, Mthfr, Myt1l, Nrp2, Pafah1b1, Ppfia3, Rbpj, Scn8a, Shoc2, Srebf2, Taf1, Tmem92, Trappc12, Usp9x, Zbtb20

Further genes annotated to more specific terms (61):
- 2700049A03Rik (RIKEN cDNA 2700049A03 gene)
- Ak9 (adenylate kinase 9)
- Akt3 (Akt serine/threonine kinase 3)
- Ano6 (anoctamin 6)
- Ap1s2 (adaptor-related protein complex 1, sigma 2 subunit)
- Armc9 (armadillo repeat containing 9)
- Aspm (abnormal spindle microtubule assembly)
- Atad3a (ATPase family, AAA domain containing 3A)
- Baz1a (bromodomain adjacent to zinc finger domain 1A)
- Bcan (brevican)
- Braf (B-Raf proto-oncogene, serine/threonine kinase)
- Cc2d2a (coiled-coil and C2 domain containing 2A)
- Ccdc22 (coiled-coil domain containing 22)
- Cfap43 (cilia and flagella associated protein 43)
- Crb2 (crumbs family member 2)
- Cspp1 (centrosome and spindle pole associated protein 1)
- Cul4b (cullin 4B)
- Cwh43 (cell wall biogenesis 43 C-terminal homolog)
- Depdc5 (DEP domain containing 5)
- Dok7 (docking protein 7)
- Dpysl5 (dihydropyrimidinase-like 5)
- Exoc3l2 (exocyst complex component 3-like 2)
- Fancb (Fanconi anemia, complementation group B)
- Fsd1l (fibronectin type III and SPRY domain containing 1-like)
- Gtf2a1 (general transcription factor II A, 1)
- Hdac6 (histone deacetylase 6)
- Hyls1 (HYLS1, centriolar and ciliogenesis associated)
- Ipo11 (importin 11)
- Kcna1 (potassium voltage-gated channel, shaker-related subfamily, member 1)
- Kmt2d (lysine (K)-specific methyltransferase 2D)
- Kynu (kynureninase)
- Mid1 (midline 1)
- Myo9a (myosin IXa)
- Ndufa13 (NADH:ubiquinone oxidoreductase subunit A13)
- Nphp3 (nephronophthisis 3 (adolescent))
- P4hb (prolyl 4-hydroxylase, beta polypeptide)
- Pgap2 (post-GPI attachment to proteins 2)
- Pibf1 (progesterone immunomodulatory binding factor 1)
- Pik3r2 (phosphoinositide-3-kinase regulatory subunit 2)
- Pitx2 (paired-like homeodomain transcription factor 2)
- Pkd1 (polycystin 1, transient receptor potential channel interacting)
- Pmpca (peptidase (mitochondrial processing) alpha)
- Ptch1 (patched 1)
- Pten (phosphatase and tensin homolog)
- Ranbp17 (RAN binding protein 17)
- Sall1 (spalt like transcription factor 1)
- Sec24d (SEC24 homolog D, COPII coat complex component)
- Setd5 (SET domain containing 5)
- Sgcd (sarcoglycan, delta (dystrophin-associated glycoprotein))
- Smarca4 (SWI/SNF related, matrix associated, actin dependent regulator of chromatin, subfamily a, member 4)
- Smarcc1 (SWI/SNF related BAF chromatin remodeling complex subunit C1)
- Tmem138 (transmembrane protein 138)
- Trip12 (thyroid hormone receptor interactor 12)
- Vps35l (VPS35 endosomal protein sorting factor like)
- Washc5 (WASH complex subunit 5)
- Wdr81 (WD repeat domain 81)
- Zeb2 (zinc finger E-box binding homeobox 2)
- Zfp423 (zinc finger protein 423)
- Zic1 (zinc finger protein of the cerebellum 1)
- Zic3 (zinc finger protein of the cerebellum 3)
- Zic4 (zinc finger protein of the cerebellum 4)
